Organism: Homo sapiens
Source: Harmonizome dataset GO Cellular Component Annotations 2023
Set type: cellular component
Association: gene-cellular component associations from curated gene annotations
Measurement: association by literature curation

Genes (36):
DCAF12L1, DCAF5, DCAF10, DDB2, TRPC4AP, TNFSF13B, FBXW5, CUL4B, DCAF16, DCAF15, GLMN, DCAF4L2, CDKN1B, DCAF4L1, DCAF6, DCAF12, DCAF17, DDA1, COP1, CRBN, DCAF1, RBX1, ERCC8, DCAF11, DET1,
DDB1, DCAF4, DCAF7, DCAF12L2, WDTC1, DCAF8L2, DCAF8, DCAF13, CUL4A, AMBRA1, DCAF8L1

Set: Cul4-RING E3 ubiquitin ligase complex
A ubiquitin ligase complex in which a cullin from the Cul4 family and a RING domain protein form the catalytic core; substrate specificity is conferred by an adaptor protein. (Gene Ontology, GO_0080008)
Link: http://amigo.geneontology.org/amigo/term/GO:0080008
